Gene list: BOCEPREVIR
Species: Homo sapiens
Database: Harmonizome dataset DGIdb Drug Targets 2026
Link: https://dgidb.org/results?searchType=drug&searchTerms=BOCEPREVIR
Set type: drug
Association: protein-drug associations by data aggregation and curation
Measurement: association by data aggregation

Genes (7):
- IFNL4 (interferon lambda 4 (gene/pseudogene))
- IFNL3 (interferon lambda 3)
- CTSA (cathepsin A)
- SLC28A2 (solute carrier family 28 member 2)
- ABCB1 (ATP binding cassette subfamily B member 1)
- KRAS (KRas proto-oncogene, GTPase)
- VDR (vitamin D receptor)
